# negative regulation of corticotropin secretion

Organism: Drosophila melanogaster
Source: Gene Ontology annotations
Aspect: biological process
Evidence codes: IBA biological aspect of ancestor

Any process that stops, prevents, or reduces the frequency, rate or extent of the regulated release of corticotropic hormone from a cell.

Genes annotated directly (1):
- CG15537 (uncharacterized protein): involved in, IBA

Identifier: GO:0051460
Synonyms: down regulation of adrenocorticotropin secretion; down-regulation of adrenocorticotropin secretion; downregulation of adrenocorticotropin secretion; negative regulation of ACTH secretion; negative regulation of adrenocorticotropic hormone secretion; negative regulation of adrenocorticotropin secretion
Parent terms: is a negative regulation of multicellular organismal process; is a regulation of corticotropin secretion; is a negative regulation of peptide hormone secretion
Regulates: negatively regulates corticotropin secretion
